Gene list: 17855657-Table2a
Species: Homo sapiens
Database: Harmonizome dataset GeneSigDB Published Gene Signatures
Study: PMID:17855657
Link: http://genesigdb.org/genesigdb/signaturedetail.jsp?signatureId=17855657-Table2a
Set type: PubMedID
Association: gene-PubMedID associations by PubMedID of publication reporting gene signature
Measurement: association by data aggregation

Genes (18):
HOXC10, RHBDD2, RCE1, DEK, NTAN1, FGFR4, AP2S1, ALDOA, AKT1S1, CSNK1D, CUEDC1, DCTN3, DUSP11, SURF4, RBM4, ZNF10, ELOA, SMURF2
